# D-DOPA

Organism: Homo sapiens
Source: DGIdb

Targets (13):
- APEX1 (apurinic/apyrimidinic endodeoxyribonuclease 1): DTC
- BLM (BLM RecQ like helicase): DTC
- CBFB (core-binding factor subunit beta): DTC
- EHMT2 (euchromatic histone lysine methyltransferase 2): DTC
- KDM4E (lysine demethylase 4E): DTC
- MAPT (microtubule associated protein tau): DTC
- MPHOSPH8 (M-phase phosphoprotein 8): DTC
- POLB (DNA polymerase beta): DTC
- POLH (DNA polymerase eta): DTC
- POLI (DNA polymerase iota): DTC
- RECQL (RecQ like helicase): DTC
- RUNX1 (RUNX family transcription factor 1): DTC
- THRB (thyroid hormone receptor beta): DTC
